HIV-1 infection
Homo sapiens, DisGeNET, all sources

UMLS: C2363741
Class: Disease or Syndrome

Score 0.1 to 0.3 (54):
- HLA-B (major histocompatibility complex, class I, B)
- TIAM1 (TIAM Rac1 associated GEF 1)
- ARG1 (arginase 1)
- CAV3 (caveolin 3)
- CD4 (CD4 molecule)
- CD9 (CD9 molecule)
- CD34 (CD34 molecule)
- CCR5 (C-C motif chemokine receptor 5)
- GRM8 (glutamate metabotropic receptor 8)
- HLA-A (major histocompatibility complex, class I, A)
- HLA-C (major histocompatibility complex, class I, C)
- IFNA1 (interferon alpha 1)
- IFNA13 (interferon alpha 13)
- IL1B (interleukin 1 beta)
- IL2 (interleukin 2)
- IL6 (interleukin 6)
- IL10 (interleukin 10)
- ITIH4 (inter-alpha-trypsin inhibitor heavy chain 4)
- MBL2 (mannose binding lectin 2)
- OXTR (oxytocin receptor)
- ABCB1 (ATP binding cassette subfamily B member 1)
- PIK3C2A (phosphatidylinositol-4-phosphate 3-kinase catalytic subunit type 2 alpha)
- PPIA (peptidylprolyl isomerase A)
- RYR3 (ryanodine receptor 3)
- S100B (S100 calcium binding protein B)
- CCL5 (C-C motif chemokine ligand 5)
- CXCL12 (C-X-C motif chemokine ligand 12)
- TAT (tyrosine aminotransferase)
- TNF (tumor necrosis factor)
- CXCR4 (C-X-C motif chemokine receptor 4)
- CCRL2 (C-C motif chemokine receptor like 2)
- TMED2 (transmembrane p24 trafficking protein 2)
- TPPP (tubulin polymerization promoting protein)
- CHP1 (calcineurin like EF-hand protein 1)
- KIAA1549L (KIAA1549 like)
- SAMHD1 (SAM and HD domain containing deoxynucleoside triphosphate triphosphohydrolase 1)
- CNTN6 (contactin 6)
- TRAV30 (T cell receptor alpha variable 30)
- ERVW-1 (endogenous retrovirus group W member 1, envelope)
- REEP2 (receptor accessory protein 2)
- SDK2 (sidekick cell adhesion molecule 2)
- APOBEC3G (apolipoprotein B mRNA editing enzyme catalytic subunit 3G)
- ERVK-6 (endogenous retrovirus group K member 6, envelope)
- FBN3 (fibrillin 3)
- TRIM5 (tripartite motif containing 5)
- NRSN1 (neurensin 1)
- LINC00298 (long intergenic non-protein coding RNA 298)
- LINC00299 (long independently transcribed non-coding RNA 299)
- SH3RF3 (SH3 domain containing ring finger 3)
- CCR2 (C-C motif chemokine receptor 2)
- MICA (MHC class I polypeptide-related sequence A)
- ERVK-20 (endogenous retrovirus group K member 20)
- ERVK-32 (endogenous retrovirus group K member 32, envelope)
- H3P19 (H3 histone pseudogene 19)

Score below 0.1, mostly text-mined (641):
AGRP, IFNG, TRBV20OR9-2, ARTN, FAS, ATN1, FCGR3A, CCL2, CCL3, NLRP3, HLA-G, IL2RA, MIP, CCL3L1, CLEC10A, SCD5, HAVCR2, ACTB, DEFB1, FCGR3B, IL7, KIR3DL1, TLR4, TNFSF10, PSIP1,
APOBEC3H, BST2, CD14, CD28, CD38, CCR3, HLA-DRB1, IL15, IL18, ISG20, PTPRC, RAG2, SIGLEC1, TP53, VDR, CLEC4M, FOXP3, LINC02605, BCL2, CASP1, CDKN3, ENPEP, FUT1, HLA-E, IGHG3,
IL4, CXCL8, IL16, KIR3DS1, LGALS1, LGALS9, NCAM1, EIF2AK2, TGFB1, TLR2, TRIM22, CPSF6, TREX1, TNPO3, TLR7, TLR9, APOE, CD19, CD40, CD40LG, CCR6, CSF1, CSF2, FCGR2A, FLNB,
GEM, CXCR3, IGFBP7, IL13, LY6E, MX2, MAPK1, RAC1, PLAAT4, CCL4, SLPI, TLR3, USO1, FCGR2C, IL32, APOBEC3B, LILRB2, NXF1, USP18, TBC1D9, SEC14L2, RIGI, SUN2, POLR1H, IL21,
ROBO3, TAF8, MIR29A, ERVK-18, IFNL4, ADAR, ARF6, ATF4, PRDM1, CASP8, TNFRSF8, CD69, CDA, CDK9, CDKN1A, CDKN2A, LTB4R, COX8A, CR2, CREB1, CTLA4, CX3CR1, DDX3X, DPP4, EPO,
ERG, FCGR2B, FN1, FOS, GFAP, CBLIF, GLS, GZMB, HFE, HMGB1, HMOX1, HP, ICAM1, ICAM3, IFNA2, IFNAR1, IL2RG, CXCL10, IRF1, IRF3, IRF7, KCNJ11, KLRB1, LAG3, CD46,
MDM2, MPP1, NBN, GNE, P2RY2, P4HB, PRKN, PDCD1, SERPINA1, PI3, PRKCA, PRKCB, MAPK3, PSMD12, RBBP4, RNF2, CCL22, XCL1, SELL, SELPLG, FSCN1, SRY, STAT1, TAP1, TAP2,
THBS1, TNFRSF1A, VIP, ARHGEF5, PIK3R3, TIMELESS, ABCG2, RBM8A, ABCB6, ACTR3, CIB1, IPO7, CXCL13, CXCR6, LILRB1, POLG2, KLRK1, HAVCR1, CD274, CD209, IL22, MARCHF2, POLE3, TOLLIP, TET2,
MARCHF1, SLC12A9, ERAP2, MUL1, CACNA2D4, PRRT2, PDZD8, TMEM132D, RBM45, IL34, CBLL2, DEFT1P, APOBEC3A, MARCHF8, SERINC5, NEAT1, H3P44, CCL4L1, MIR146A, MIR223, CCL3L3, RUMY2, RUMY1, KLRC4-KLRK1, BED,
APOBEC3A_B, RN7SL263P, H3P11, ABL1, ABL2, ACTG1, ADCYAP1, AHR, AKT1, ALB, ANXA2, AIRE, APEX1, XIAP, BIRC5, FASLG, ARHGDIB, ATM, RERE, B2M, BDNF, CXCR5, BMP1, BRCA1, SERPING1,
CAPG, CCNA2, CCNF, CCNT1, CD1A, CD1D, MS4A1, CD27, CD36, ENTPD1, CD63, CD72, CD74, CD81, CDK1, CDC42, CDKN1B, CDKN2B, CDKN2C, CEBPB, CHI3L1, CHKA, CCR7, CCR8, ABCC2,
ATF2, CRYGC, MAPK14, CTSB, CUX1, CYBB, CYP2B6, CYP3A5, CYP24A1, CYP27B1, DBN1, DEFA5, DHPS, SARDH, DNM2, DNMT1, DUSP5, EEF1A1, EGR1, EPHA3, EPHB2, ERBB2, ESR1, ETS1, FABP4,
PTK2B, FASN, FCN2, FGF3, FOXO1, FOXO3, FUT2, GALT, GATA1, GC, GLRX, GNB3, GRB2, GZMA, HCK, HCLS1, HDAC2, HIF1A, HLA-DPA1, HLA-DPB1, HLA-DQA1, HLA-DQB1, HLA-DRB3, HLA-F, HRG,
HSP90AA1, IFI16, IFN1@, IFNB1, IFNGR1, IGF1, IL1A, IL2RB, IL4R, IL6ST, IL7R, IL9, CXCR2, IL12B, IL17A, INPP5D, INSIG1, INSRR, ITGB3, KARS1, KCNE1, KIR2DL1, KIR2DL3, KIR2DS1, KIR2DS4,
KIR3DL2, TNPO1, LAMP1, RPSA, LBR, LCK, LIFR, LIMK1, LMNA, LTF, LY75, MARCKS, MAP4, MBP, MCL1, MDM4, MEFV, MMP7, MRC1, MRE11, ABCC1, MSH3, MSN, MT-CO2, MYO10,
NEFL, NFE2L2, NPM1, NRGN, OLR1, TNFRSF11B, P2RX1, P2RX7, SERPINA5, PDE6D, PDK1, PIK3CA, PIK3CB, PIM1, PIK3CD, PIK3CG, PIN1, PLD1, PLEC, PLK1, PLN, PLP2, PLSCR1, PML, POLB,
POU2AF1, PPIB, PRCP, MAPK8, MAPK11, MAP2K1, PRNP, PRTN3, PSMA7, PSMD7, PTEN, PTGS2, PTMA, PTMAP4, RAB5A, RAD51, RALA, REG1A, RNH1, ROS1, RPS3, RPS15, SAFB, SCT, SRL,
CCL17, CCL18, CXCL11, SET, SRSF6, SHC1, SHH, SLIT3, HLTF, SMARCB1, SOAT1, SPN, TRIM21, STAT3, SYP, TAC1, TCF3, TEAD1, TFRC, TG, TIMP1, TNFRSF1B, TOP2B, TRN-GTT2-1, TNFRSF4,
TXN, EZR, VIPR1, VWF, ZAP70, ZNF175, USP7, RAB7A, SEM1, TFPI2, CUL5, CDR3, DPF1, GEMIN2, APOL1, KHSRP, TNFSF11, TP63, DYNLL1, BECN1, RAB11A, CFLAR, HDAC3, NR1I2, CCNA1,
CH25H, SLC28A1, EXO1, SCAF11, IL33R, ARHGEF2, DEDD, NOG, UBE2L6, PDLIM7, TAAR2, NHERF2, SLIT2, LONP1, NHERF1, ADIPOQ, STOML1, CYP7B1, NCR2, BAG3, CXCL14, CCL4L2, PRDX6, ISG15, ZEB2,
ARHGAP44, NUP153, HDAC6, UBA2, HUWE1, PQBP1, LRPPRC, TRIM28, RABEPK, ABCC4, SIGMAR1, LANCL1, KLF2, IFITM3, SEMA4D, CIB2, PROCR, MRPL28, CD226, TNFSF13B, EBP, HCP5, CFHR3, EHMT2, SUB1,
EBNA1BP2, IL24, ADAMTS13, CD300A, SWAP70, RRS1, BICD2, SUN1, PATZ1, NUP62, HSPBP1, PPP1R15A, SYF2, PHGDH, ERAL1, GREM1, FOXD3, SIGLEC7, B3GAT1, DKK3, IL37, RNF115, IGHV3-75, ATAD2, NXT1,
IL19, MINK1, CD207, IL21R, MBL3P, CLEC4A, TLR8, SUCO, GDE1, TRIM33, CD244, ERAP1, IL17D, TRIM34, RIN2, KRT20, PGPEP1, CEP55, ZC3H15, KMT2E, MYDGF, POLE4, RAD18, SLURP1, MCOLN1,
AICDA, MAVS, INTS2, POLD4, SLAMF7, GAS5, SLC28A3, SMOC1, CLEC7A, BCL11B, ZC3H12A, PPP1R2C, POLR1HASP, TLR10, APH1B, DYNLRB2, RNASE7, PTPN5, SYTL1, IL33, ANKRD30A, RSAD2, SLFN11, MTDH, IGSF8,
TRIM9, TIRAP, SNORD83A, TAAR1, DIRAS1, PLB1, FREM1, XIRP1, APOBEC3F, CRYGEP, IL27, IFNL3, OR10A4, HCCAT5, BTBD8, CLEC4D, RAB7B, ARMH1, FCRL6, MALAT1, SERPINA13P, MIRLET7I, MIR10A, MIR126, MIR139,
MIR152, MIR155, MIR222, MIR302A, EIF2AK4, MIR146B, ACOT1, NRON, POM121C, MIR711, LOC100505909, LY75-CD302, MTCO2P12, H3P9, H3P28, H3P5
